Organism: Homo sapiens
Source: Harmonizome dataset Pathway Commons Protein-Protein Interactions
Set type: interacting protein
Association: protein-protein associations from low-throughput or high-throughput protein-protein interaction data
Measurement: association by data aggregation

Genes (18):
ABI2, BRK1, CSNK2A1, CSNK2A2, CSNK2B, CTNND1, CTNND2, CYFIP1, EGFR, ERBB2, ERBB3, ERBB4, FER, FYN, NCKAP1, PTPN1, SRC, WASF1

Set: PCDH19
protocadherin 19. The protein encoded by this gene is a member of the delta-2 protocadherin subclass of the cadherin superfamily. The encoded protein is thought to be a calcium-dependent cell-adhesion protein that is primarily expressed in the brain. Defects in this gene are a cause of epilepsy female-restricted with mental retardation (EFMR). Three transcript variants encoding different isoforms have been found for this gene.[provided by RefSeq, May 2010] (NCBI Entrez Gene Database, 57526)
Link: http://www.ncbi.nlm.nih.gov/gene/57526
